Organism: Homo sapiens
Source: CellMarker 2.0
Tissue: Bile duct
Condition: Cholangiocarcinoma

Marker genes (1):
- CD68 (CD68 molecule): experiment (PMID 35033156)

Cell type: Macrophage, Bile duct, Cholangiocarcinoma
Cell Ontology: CL:0000235
Papers: Macrophages-aPKC-CCL5 Feedback Loop Modulates the Progression and Chemoresistance in Cholangiocarcinoma. Journal of experimental & clinical cancer research : CR 2022 (PMID 35033156)
